Set: N-terminal peptidyl-methionine acetylation
Species: Homo sapiens
Database: Harmonizome dataset GO Biological Process Annotations 2023
Description: The acetylation of the N-terminal methionine of proteins to form the derivative N-acetyl-L-methionine. (Gene Ontology, GO_0017196)
Link: http://amigo.geneontology.org/amigo/term/GO_0017196
Set type: biological process
Association: gene-biological process associations from curated gene annotations
Measurement: association by literature curation

Genes (8):
- LSM8 (LSM8 homolog, U6 small nuclear RNA associated)
- NAA15 (N-alpha-acetyltransferase 15, NatA auxiliary subunit)
- NAA16 (N-alpha-acetyltransferase 16, NatA auxiliary subunit)
- NAA20 (N-alpha-acetyltransferase 20, NatB catalytic subunit)
- NAA25 (N-alpha-acetyltransferase 25, NatB auxiliary subunit)
- NAA30 (N-alpha-acetyltransferase 30, NatC catalytic subunit)
- NAA35 (N-alpha-acetyltransferase 35, NatC auxiliary subunit)
- NAA60 (N-alpha-acetyltransferase 60, NatF catalytic subunit)
